Organism: Bos taurus
Source: Gene Ontology annotations
Aspect: cellular component
Evidence codes: IEA electronic annotation

Genes annotated directly (2):
- APPL2 (adaptor protein, phosphotyrosine interacting with PH domain and leucine zipper 2): located in, IEA
- MMP14 (matrix metallopeptidase 14): located in, IEA

GO term: macropinosome
A membrane-bounded, uncoated intracellular vesicle formed by the process of macropinocytosis.
Identifier: GO:0044354
Parent terms: is a pinosome
